# GOBP_COMPLEMENT_RECEPTOR_MEDIATED_SIGNALING_PATHWAY

Organism: Mus musculus
Source: MSigDB 2026.2.Mm, GO biological process

complement receptor mediated signaling pathway

Members (20):
- Gpld1 (glycosylphosphatidylinositol specific phospholipase D1)
- Cmklr1 (chemerin chemokine-like receptor 1)
- Fpr-rs6 (formyl peptide receptor, related sequence 6)
- Blvra (biliverdin reductase A)
- Cr1l (complement C3b/C4b receptor 1 like)
- Fpr1 (formyl peptide receptor 1)
- C3ar1 (complement component 3a receptor 1)
- Fpr-rs4 (formyl peptide receptor, related sequence 4)
- Akt1 (Akt serine/threonine kinase 1)
- Rgcc (regulator of cell cycle)
- C5ar1 (complement component 5a receptor 1)
- Fpr3 (formyl peptide receptor 3)
- C3 (complement component 3)
- Fpr-rs7 (formyl peptide receptor, related sequence 7)
- Cr2 (complement receptor 2)
- Fpr-rs3 (formyl peptide receptor, related sequence 3)
- C5ar2 (complement component 5a receptor 2)
- Itgam (integrin alpha M)
- Fpr2 (formyl peptide receptor 2)
- Gpr33 (G protein-coupled receptor 33)

Exact source: GO:0002430
